Compound: S-Hydroxycysteine
Species: Homo sapiens
Database: Probes & Drugs

Targets (4):
- CDC25B (cell division cycle 25B): inhibitor
- SRC (SRC proto-oncogene, non-receptor tyrosine kinase): inhibitor
- PTPN1 (protein tyrosine phosphatase non-receptor type 1): inhibitor
- C3 (complement C3): inhibitor
